SUDHL4
Homo sapiens, Enrichr library ARCHS4 Cell-lines

Set type: genes most highly and specifically expressed in a cell line or tissue across uniformly processed public RNA-seq samples
Resource: http://amp.pharm.mssm.edu/archs4

Genes (2395):
ABCA6, ABCG1, ABHD17AP1, ABHD3, ABI1, ABI3, ABLIM2, ACADM, ACAP1, ACAP2, ACKR4, ACP3, ACP5, ACRBP, ACTBP1, ACTBP2, ACTBP6, ACTBP9, ACTG1P11, ACTG1P12, ACTG1P14, ACTG1P19, ACTG1P2, ACTG1P21, ACTG1P3,
ACTG1P4, ACTP1, ACTR3P2, ACY3, ADAM1B, ADAM28, ADAM8, ADAMTS7P4, ADCY7, ADGRE1, ADGRG5, ADIPOR2, ADORA2A, ADORA3, ADRB2, AFF2, AFF3, AFG3L2P1, AGAP2, AHSA1, AICDA, AIM2, AK2P2, AK4P3, AKAIN1,
AKAP13, AKNA, ALDH5A1, ALDOAP1, ALOX15, ALOX15P2, ALOX5, ALOX5AP, AMBN, AMFR, ANGPTL6, ANKLE1, ANKRD13A, ANKRD24, ANKRD44, ANKRD7, ANTXRL, APBB1IP, APOBEC3D, ARHGAP15, ARHGAP25, ARHGAP30, ARHGAP4, ARHGAP45, ARHGAP9,
ARHGDIB, ARHGEF37, ARHGEF6, ARHGEF7, ARL11, ARMC10P1, ARMC12, ARPC3P1, ARX, ASB2, ASMT, ASPDH, ASPHD2, ASPRV1, ASS1P12, ASTL, ATE1OSP, ATF4P1, ATF4P2, ATF4P4, ATF5, ATG10, ATM, ATOSA, ATP10D,
ATP13A4, ATP1A3, ATP2A3, ATP4A, ATP5F1AP2, ATP5F1AP3, ATP5F1EP2, ATP5MC2P3, ATP5MGP2, ATP5PBP3, ATP6V1G1P2, ATP6V1G2, ATP6V1G3, ATP8A1, AVPR2, B3GNT7, B4GALNT3, BACH2, BANK1, BCAS4, BCL11A, BCL2, BCL2A1, BCL2L11, BCL6,
BCL7A, BCLAF1P1, BCRP3, BDP1P, BEND3P3, BEND4, BEND5, BFSP2, BICDL1, BIK, BIN2, BIRC7, BLK, BLNK, BMF, BMP3, BMP7, BMS1P11, BMS1P12, BMS1P15, BMS1P16, BNIP3P1, BNIP3P11, BNIP3P17, BNIP3P18,
BNIP3P33, BNIP3P41, BORCS8-MEF2B, BPNT1, BRAF, BRCC3P1, BRI3BP, BTBD6P1, BTF3P10, BTF3P11, BTF3P13, BTF3P15, BTF3P4, BTF3P5, BTF3P7, BTF3P8, BTF3P9, BTG1, BTG1P1, BTG2, BTK, BTLA, BTNL10P, BTNL2, C1DP1,
C1DP5, C3AR1, C9orf72, CA15P2, CAB39L, CABP4, CACNA1C, CACNA1S, CALHM1, CALHM3, CALR4P, CAMK1, CAMK1D, CAMP, CAPN14, CARD11, CARMIL2, CBFA2T3, CBL, CBLN3, CCDC141, CCDC144A, CCDC144BP, CCDC144CP, CCDC197,
CCDC28A, CCDC69, CCDC85A, CCDC88B, CCL24, CCL3, CCL3L3, CCL4, CCL4L2, CCM2, CCNG2, CCNJP1, CCNL2P1, CCR6, CCR7, CCT6P2, CCT8L1P, CD180, CD19, CD1A, CD1C, CD1D, CD22, CD244, CD247,
CD27, CD34, CD37, CD38, CD3E, CD40, CD48, CD52, CD53, CD69, CD72, CD74, CD79A, CD79B, CD80, CD83, CD84, CD86, CDC37P1, CDC42P6, CDC42SE2, CDHR1, CDK13, CDK14, CDK7P1,
CDV3P1, CEACAM21, CELF6, CEND1, CENPCP1, CENPUP2, CEP19, CERKL, CERS3, CERS4, CFAP126, CFAP58, CFL1P2, CHGA, CHI3L2, CHIAP1, CHIT1, CHL1, CHRNA6, CIAO2AP2, CICP11, CICP16, CICP18, CICP20, CICP22,
CICP3, CICP8, CIITA, CLCNKA, CLDN23, CLEC17A, CLEC2D, CLEC4A, CLECL1, CLIC4P2, CLUHP10, CLUHP4, CLUHP5, CLVS1, CMAHP, CNGA4, CNN2P12, CNN2P4, CNN2P6, CNN2P9, CNOT6L, CNOT7P1, CNOT7P2, CNR1, CNR2,
COL23A1, COL4A3, COL4A4, COLQ, COMMD1, COMMD6, COPZ2, CORO1A, COX8C, COXFA4L2, CPLX3, CPNE5, CR2, CRACR2A, CRB2, CREBRF, CRHBP, CRIP3, CRLF3, CRTAM, CRYBB1, CSF2RB, CSHL1, CSRNP1, CSRNP3,
CTAGE11P, CTAGE12P, CTAGE9, CTSS, CUBNP2, CUX1, CUX2, CX3CR1, CXCR4, CXCR5, CYB561A3, CYBB, CYCSP20, CYCSP39, CYCSP45, CYFIP2, CYP2A6, CYP2A7, CYP2B7P, CYP2C8, CYP2D6, CYP2D8P, CYP2G1P, CYP39A1, CYP51A1P2,
CYRIA, CYRIB, CYS1, CYTH4, CYTIP, DAPL1, DAPP1, DBF4P1, DBIL5P, DCAF13P1, DCK, DCN, DCP1A, DDI1, DDN, DDX3Y, DEF8, DENND1C, DENND2D, DENND5B, DENND6B, DEPTOR, DHX40P1, DLG2, DMRTC1,
DMRTC1B, DNAH1, DNAI1, DNAJA1P2, DNAJA1P3, DNAJB1P1, DNAJC10, DNAJC5B, DNASE1, DNM1P28, DNM1P31, DNMT3L, DOCK2, DOCK8, DOK2, DOK3, DPEP2, DPEP3, DRC10, DRC3, DRC5, DTX1, DUSP2, DUSP26, DUX4L50,
DYM, E2F5, EAF2, EBAG9P1, EBF1, EEF1A1P1, EEF1A1P10, EEF1A1P11, EEF1A1P12, EEF1A1P13, EEF1A1P14, EEF1A1P15, EEF1A1P16, EEF1A1P17, EEF1A1P19, EEF1A1P2, EEF1A1P20, EEF1A1P21, EEF1A1P22, EEF1A1P24, EEF1A1P25, EEF1A1P26, EEF1A1P27, EEF1A1P28, EEF1A1P29,
EEF1A1P3, EEF1A1P30, EEF1A1P32, EEF1A1P33, EEF1A1P34, EEF1A1P36, EEF1A1P38, EEF1A1P4, EEF1A1P42, EEF1A1P6, EEF1A1P7, EEF1A1P8, EEF1A1P9, EEF1B2P1, EEF1B2P2, EEF1B2P3, EEF1B2P4, EEF1B2P6, EEF1DP1, EEF1GP2, EEF1GP3, EEF1GP4, EEF1GP5, EEF1GP8, EEF2,
EEIG1, EEPD1, EFCAB5, EGR2, EIF1AY, EIF1P3, EIF2AK3, EIF2S2P3, EIF2S2P4, EIF3FP3, EIF3LP1, EIF3LP2, EIF3LP3, EIF4A1P10, EIF4A1P2, EIF4A1P4, EIF4A1P5, EIF4A2P1, EIF4A2P3, EIF4A2P4, EIF4BP1, EIF4BP2, EIF4BP3, EIF4BP4, EIF4BP5,
EIF4BP6, EIF4BP7, EIF4BP8, EIF4BP9, EIF4E1B, EIF4EBP3, EIF5A2P1, ELAVL3, ELF1, ELK2AP, ELL3, ELMO1, ELOA2, EMB, EMBP1, EML6, ENAM, ENDOU, ENPP3, ENTPD4, EPM2A, EPSTI1, ERICH6, ERMN, ERP27,
ESPNL, ESR2, ETNK1, ETS1, EVC2, EVI2A, EVI2B, EVPLL, EXOSC3P1, EYA2, F13A1, FAM106A, FAM106C, FAM107B, FAM117A, FAM167A, FAM170B, FAM186B, FAM187B2P, FAM209B, FAM3C, FAM43A, FAM81A, FAM91A3P, FANCD2P2,
FAUP1, FCER2, FCGR2B, FCHO1, FCMR, FCRL1, FCRL2, FCRL3, FCRL4, FCRLA, FCRLB, FDFT1, FERMT3, FES, FFAR1, FFAR3, FGD2, FGD3, FGD5P1, FGD6, FGF14, FGFR1OP2, FGR, FHIT, FKBP4P6,
FLI1, FMO1, FMO4, FNBP1, FNDC1, FNDC9, FOLR2, FOXO1, FPR1, FRAT1, FRG1DP, FRG1EP, FRMPD3, FSBP, FTH1P7, FTLP2, FUT2BP, FUT5, FXYD1, FXYD7, FYTTD1, GABRB2, GABRR2, GALNT14, GALNT8,
GAPDHP1, GAPDHP2, GAPDHP20, GAPDHP21, GAPDHP22, GAPDHP25, GAPDHP27, GAPDHP28, GAPDHP29, GAPDHP31, GAPDHP37, GAPDHP40, GAPDHP41, GAPDHP44, GAPDHP46, GAPDHP55, GAPDHP58, GAPDHP59, GAPDHP60, GAPDHP63, GAPDHP64, GAPDHP65, GAPDHP66, GAPDHP67, GAPDHP68,
GAPDHP69, GAPDHP73, GAPDHP74, GAPDHP76, GAPT, GARIN1A, GAS7, GAST, GATM, GCHFR, GCNT1, GCSAM, GDI2P1, GH1, GH2, GKN1, GKN2, GLCCI1, GLI1, GLRA3, GLRXP3, GLS, GLT1D1, GLYATL1B, GLYATL1P1,
GLYATL1P4, GLYATL2, GM2A, GMIP, GNA13, GNB3, GNG2, GNG7, GNGT2, GNRH1, GNRHR2P1, GOLGA8S, GOLM2P1, GOT2P2, GOT2P3, GPR132, GPR15, GPR152, GPR160, GPR174, GPR18, GPR183, GPR45, GPR65, GPR75-ASB3,
GPR79P, GPR82, GPSM3, GPX7, GRAP, GRAPL, GRIN2B, GRK3, GRM8, GTF2E2, GTF2F2P1, GTF2IRD1P1, GTF2IRD2, GTF2IRD2P1, GTSF1, GTSF1L, GUCA1B, GYG1P1, GYG1P3, GYPC, H2AZP3, H2BW1, H2BW2, H3P12, HAUS1P2,
HCG27, HCK, HCLS1, HCST, HECA, HIGD1AP10, HIVEP3, HK2P1, HLA-DMA, HLA-DMB, HLA-DOA, HLA-DOB, HLA-DPA1, HLA-DPB1, HLA-DPB2, HLA-DQA1, HLA-DQA2, HLA-DQB1, HLA-DQB2, HLA-DRA, HLA-DRB1, HLA-DRB3, HLA-DRB5, HLA-DRB6, HLA-DRB8,
HLA-G, HMCES, HMGA1P1, HMGA1P3, HMGB1P1, HMGB1P10, HMGB1P11, HMGB1P20, HMGB1P3, HMGB1P8, HMGN1P28, HMGN1P35, HMGN1P38, HMGN2P40, HNRNPA1P11, HNRNPA1P12, HNRNPA1P15, HNRNPA1P19, HNRNPA1P2, HNRNPA1P20, HNRNPA1P21, HNRNPA1P22, HNRNPA1P23, HNRNPA1P25, HNRNPA1P26,
HNRNPA1P27, HNRNPA1P28, HNRNPA1P30, HNRNPA1P32, HNRNPA1P34, HNRNPA1P35, HNRNPA1P36, HNRNPA1P37, HNRNPA1P38, HNRNPA1P4, HNRNPA1P42, HNRNPA1P43, HNRNPA1P44, HNRNPA1P45, HNRNPA1P46, HNRNPA1P47, HNRNPA1P5, HNRNPA1P51, HNRNPA1P52, HNRNPA1P53, HNRNPA1P55, HNRNPA1P56, HNRNPA1P57, HNRNPA1P58, HNRNPA1P6,
HNRNPA1P60, HNRNPA1P61, HNRNPA1P62, HNRNPA1P64, HNRNPA1P65, HNRNPA1P66, HNRNPA1P67, HNRNPA1P69, HNRNPA1P7, HNRNPA1P70, HNRNPA1P71, HNRNPA1P72, HNRNPA1P74, HNRNPA1P8, HNRNPA3P12, HNRNPA3P8, HNRNPABP1, HNRNPCL2, HNRNPCP1, HNRNPCP2, HNRNPCP3, HNRNPCP7, HNRNPCP8, HNRNPKP1, HNRNPKP2,
HNRNPKP3, HNRNPKP4, HOXA1, HOXC4, HRK, HSD17B12, HSD17B13, HSD17B14, HSH2D, HSP90AA2P, HSP90AA4P, HSP90AA5P, HSP90AA6P, HSP90AB3P, HSPA6, HSPA8P1, HSPA8P11, HSPA8P16, HSPA8P20, HSPA8P4, HSPA8P5, HSPA8P6, HSPA8P7, HSPA8P8, HSPA8P9,
HSPD1P1, HSPD1P3, HSPD1P5, HSPE1P3, HSPE1P6, HSPH1, HTATSF1P2, HTR3A, HVCN1, HYCC1, ICAM2, ICAM3, ICOSLG, IDS, IFI16, IFI30, IFNA21, IFNLR1, IGBP1P3, IGBP1P5, IGHA1, IGHG1, IGHG2, IGHG3, IGHG4,
IGHGP, IGHM, IGHV4-59, IGHV5-78, IGKC, IGLC2, IGLL5, IGLV3-1, IGLV4-60, IGLV6-57, IGLV7-46, IKZF1, IKZF2, IKZF3, IL10RA, IL12RB1, IL16, IL21R, IL24, IL2RA, IL2RB, IL2RG, IL4I1, IL9R, IL9RP3,
ILDR1, INHBC, INHCAP, INKA1, INO80B-WBP1, INPP5D, INPP5J, INTS6, INTS6P1, IPO7P2, IPO8P1, IQCN, IRAG2, IRAK4, IRF8, ISCA1P1, ISG20, ITGA4, ITGAD, ITGAL, ITGB2, ITGB7, ITPKB, ITSN2, IZUMO4,
JAK3, JAKMIP2, JAML, JCHAIN, JSRP1, KASH5, KATNAL2, KBTBD8, KCNA6, KCNAB2, KCND1, KCNG2, KCNH8, KCNJ1, KCNK12, KCNMB2, KCNMB4, KCNN3, KCNQ5, KCP, KCTD7, KCTD9P3, KCTD9P6, KDM4B, KDM5A,
KDM5D, KIAA1549L, KIF21B, KLF12, KLF2P2, KLHL14, KLHL24, KLHL6, KLK1, KLK14, KLRC4, KLRC4-KLRK1, KLRK1, KMO, KRCC1, KRT17P8, KRT18P34, KRT8P26, KRT8P46, LACC1, LAIR1, LAMP3, LAP3P2, LAPTM5, LAT2,
LCK, LCN10, LCP1, LCP2, LDHAP3, LDHAP4, LDHAP7, LDHBP2, LDLRAD4, LEF1, LETM1P2, LGALS9, LHFPL6, LILRA3, LILRA4, LILRB1, LILRB2, LILRB3, LIMD2, LIMS2, LINC00266-2P, LIPE, LIPF, LIPJ, LMAN1L,
LMO2, LNPEP, LONRF1, LPAR5, LPIN1, LPXN, LRRC14B, LRRC25, LRRC32, LRRC37A, LRRC37A15P, LRRC4, LRRIQ4, LRRK2, LRRN3, LRRTM4, LSP1, LTA, LTB, LY75, LY86, LY9, LY96, LYL1, LYN,
LYPD6B, LYPLA1P3, LYRM1, LYZL4, LZTS1, M6PR, MAB21L1, MACC1, MAP1LC3B, MAP1LC3B2, MAP2K1P1, MAP3K7CL, MAP4K1, MAP4K4, MAP6, MAPK10, MARCHF1, MBD2, MBNL1, MBP, MC4R, MCOLN2, MCUB, ME2P1, MEF2A,
MEF2B, MEF2C, MEIKIN, MESTP1, MFAP1P1, MFHAS1, MFNG, MFSD1P1, MGAT3, MICOS10P3, MILR1, MKNK2, MLN, MME, MOB3A, MPEG1, MRO, MRPL30P1, MRPL40P1, MRPS31P2, MRPS36P1, MS4A1, MS4A14, MS4A7, MSGN1,
MSMP, MSNP1, MTATP6P13, MTCO1P2, MTCO1P53, MTCO3P44, MTHFD2P7, MTHFR, MTND2P16, MTND4P35, MTND4P9, MTRF1, MTRNR2L3, MYADML2, MYBL1, MYBPC1, MYBPC2, MYBPC3, MYBPHL, MYL11, MYL12AP1, MYL12BP1, MYL2, MYO1G, MYO3B,
MYO7B, MYO9A, MYOM1, MYOM2, MYRFL, MYT1, MZB1, NACA2, NACA3P, NACAP2, NACAP5, NACAP7, NACAP8, NAP1L1P1, NAP1L1P3, NAP1L4P3, NAPSB, NAT1, NBEAL1, NCF1, NCF1B, NCF1C, NCF4, NCKAP1L, NCOA7,
NCR3, NDUFB4P12, NEIL1, NEMP1, NFAM1, NFATC1, NFATC2, NHLH1, NIBAN3, NIN, NINJ2, NIPSNAP3B, NLGN3, NLRC3, NLRC4, NLRP11, NLRP13, NLRP4, NLRP6, NLRP7, NOL4, NOL8P1, NONOP2, NOS2P2, NOXRED1,
NPBWR2, NPIPB6, NPIPB7, NPIPB9, NPM1P22, NPM1P23, NPM1P25, NPM1P33, NPM1P35, NPM1P4, NPM1P41, NPM1P42, NPM1P46, NPM1P52, NPM1P6, NPM1P8, NPPA, NRIP2, NRL, NRROS, NRXN2, NSG1, NT5C1A, NT5C3A, NUDT11,
NUDT18, NUGGC, NUP210P1, NUTM2A, NUTM2E, NUTM2F, NUTM2HP, NXPH4, OAS1, OAS2, ODCP, ODF1, OMG, OPRL1, OR10AB1P, OR13A1, OR1B1, OR1L8, OR2AE1, OR2C1, OR2K2, OR4C6, OR4D1, OR5B12, OR5B2,
OR5B21, OR5H8, OR7E47P, OR7E7P, OR7M1P, ORAI2, OSBPL8, OSM, OSTCP1, OVCH1, P2RX1, P2RX5, P2RY10, P2RY12, P2RY8, PA2G4P2, PABPC1P10, PABPC1P2, PABPC1P4, PABPC3, PAG1, PAIP1P1, PAK2, PALD1, PARP11,
PARP1P1, PARP4P1, PARP4P2, PARVG, PAX5, PCDH12, PCDHGA1, PCDHGA2, PCDHGA7, PCDHGB3, PCDHGC4, PCDHGC5, PCED1B, PCP4L1, PDCL3P5, PDE1B, PDE6B, PDGFD, PDZRN3, PDZRN4, PEBP4, PELI1, PFN1P1, PGAM1P7, PGAM4,
PGBD4P3, PGK1P2, PHB1P5, PHOSPHO1, PI16, PIANP, PIAS2, PIGHP1, PIK3AP1, PIK3CG, PIK3IP1, PIK3R5, PIK3R6, PILRA, PIP4K2A, PIPSL, PKD1L1, PKDREJ, PKHD1L1, PKMP1, PKMP3, PKMP4, PLA2G10, PLCB2, PLD4,
PLEK, PLEKHA2, PLEKHF2, PLEKHG1, PLEKHO2, PLGLB2, PLVAP, PLXNC1, PM20D1, PMAIP1, PMS2P4, PMS2P5, PMS2P7, PNOC, PNPLA8, POLD4, POM121B, POTEA, POU2AF1, POU2F2, POU5F1P3, PPFIBP2, PPIAL4A, PPIAL4C, PPIAL4D,
PPIAL4F, PPIAP1, PPIAP11, PPIAP13, PPIAP14, PPIAP16, PPIAP22, PPIAP23, PPIAP24, PPIAP26, PPIAP28, PPIAP3, PPIAP31, PPIAP32, PPIAP33, PPIAP6, PPIAP9, PPM1K, PPP1R14BP3, PPP1R16B, PPP1R2P1, PPP1R3F, PPP1R42, PPP2R3B, PPP3CC,
PRAMENP, PRCD, PRDM2, PRELID1P1, PRICKLE1, PRKACB, PRKAG3, PRKCD, PRKD3, PRKY, PRL, PRPS1P2, PRPSAP2, PRR29, PSAT1P1, PSD2, PSD4, PSMA2P2, PSMA6P1, PSMA8, PSME2P2, PSTPIP1, PTAFR, PTCH1, PTCRA,
PTENP1, PTGS1, PTK2B, PTMAP2, PTMAP8, PTPN22, PTPN2P2, PTPN6, PTPN7, PTPRC, PTPRCAP, PTPRO, PVRIG, PXDNL, PXK, QPCT, QTMAN, R3HDM2P2, RAB11FIP1, RAB21, RAB30, RAB33A, RAB37, RAB39A, RAB39B,
RAB4B-EGLN2, RAB8B, RAB9B, RABGAP1L, RAC1P2, RAC1P3, RAC2, RAET1K, RALGPS2, RANP6, RAP2A, RAPGEF5, RASA4B, RASA4CP, RASAL1, RASAL3, RASGRF1, RASGRP1, RASGRP2, RASGRP3, RASL11A, RASSF2, RASSF3, RASSF5, RASSF6,
RBBP4P1, RBBP4P3, RBBP4P5, RBM38, RBM44, RC3H2, RCBTB2, RCSD1, REC8, REL, RELB, RELL2, RELT, REM2, RENBP, RERGL, RFPL3S, RFTN1, RGCC, RGPD1, RGPD2, RGS1, RGS10, RGS13, RGS16,
RGS17P1, RGS18, RGS2, RGS8, RGS9, RHOBTB2, RHOH, RHOQP1, RHOQP2, RHOQP3, RIMKLBP2, RIMS2, RINL, RIPK3, RND1, RNF112, RNF122, RNGTT, RNMT, ROCK1, RPA4, RPL10AP1, RPL10AP2, RPL10AP3, RPL10AP5,
RPL10AP6, RPL10L, RPL10P1, RPL10P14, RPL10P15, RPL10P3, RPL10P5, RPL12P10, RPL12P11, RPL12P12, RPL12P13, RPL12P15, RPL12P17, RPL12P19, RPL12P2, RPL12P26, RPL12P27, RPL12P32, RPL12P33, RPL12P35, RPL12P36, RPL12P37, RPL12P39, RPL12P41, RPL12P42,
RPL12P6, RPL12P8, RPL12P9, RPL13AP17, RPL13AP2, RPL13AP20, RPL13AP23, RPL13AP25, RPL13AP3, RPL13AP5, RPL13AP6, RPL13AP7, RPL13P, RPL13P2, RPL13P6, RPL14P1, RPL14P3, RPL14P5, RPL15P1, RPL15P18, RPL15P2, RPL15P20, RPL15P21, RPL15P3, RPL17,
RPL17P1, RPL17P11, RPL17P2, RPL17P20, RPL17P22, RPL17P25, RPL17P26, RPL17P3, RPL17P33, RPL17P37, RPL17P41, RPL17P43, RPL17P44, RPL17P45, RPL17P49, RPL17P50, RPL17P51, RPL18AP16, RPL18AP3, RPL18AP8, RPL18P11, RPL19P11, RPL19P13, RPL19P18, RPL19P20,
RPL19P21, RPL21, RPL21P1, RPL21P10, RPL21P103, RPL21P104, RPL21P106, RPL21P107, RPL21P109, RPL21P11, RPL21P111, RPL21P112, RPL21P116, RPL21P119, RPL21P12, RPL21P120, RPL21P126, RPL21P127, RPL21P129, RPL21P13, RPL21P131, RPL21P132, RPL21P136, RPL21P17, RPL21P18,
RPL21P2, RPL21P28, RPL21P3, RPL21P33, RPL21P39, RPL21P4, RPL21P40, RPL21P41, RPL21P42, RPL21P43, RPL21P44, RPL21P47, RPL21P50, RPL21P66, RPL21P67, RPL21P7, RPL21P71, RPL21P75, RPL21P8, RPL22L1, RPL22P11, RPL22P18, RPL22P19, RPL22P22, RPL23AP11,
RPL23AP14, RPL23AP18, RPL23AP19, RPL23AP26, RPL23AP29, RPL23AP3, RPL23AP31, RPL23AP37, RPL23AP38, RPL23AP39, RPL23AP41, RPL23AP43, RPL23AP44, RPL23AP46, RPL23AP48, RPL23AP52, RPL23AP53, RPL23AP55, RPL23AP57, RPL23AP58, RPL23AP59, RPL23AP6, RPL23AP61, RPL23AP65, RPL23AP69,
RPL23AP71, RPL23AP73, RPL23AP74, RPL23AP75, RPL23AP77, RPL23AP78, RPL23AP8, RPL23AP80, RPL23AP83, RPL23AP89, RPL23AP91, RPL23AP94, RPL23AP95, RPL23AP96, RPL23AP97, RPL23P11, RPL24P2, RPL24P8, RPL26, RPL26P19, RPL26P3, RPL26P34, RPL26P35, RPL26P37, RPL27AP,
RPL27AP5, RPL27AP8, RPL29P12, RPL29P19, RPL29P2, RPL29P22, RPL29P3, RPL29P30, RPL29P7, RPL3, RPL30P12, RPL30P14, RPL30P3, RPL30P4, RPL30P5, RPL30P7, RPL31P1, RPL31P11, RPL31P12, RPL31P28, RPL31P3, RPL31P35, RPL31P41, RPL31P49, RPL31P50,
RPL31P56, RPL31P61, RPL31P63, RPL31P7, RPL32P1, RPL32P26, RPL32P28, RPL32P29, RPL32P31, RPL32P33, RPL32P34, RPL34, RPL34P1, RPL34P18, RPL34P21, RPL34P26, RPL34P27, RPL34P31, RPL34P33, RPL34P34, RPL34P6, RPL35A, RPL35AP15, RPL35AP19, RPL35AP21,
RPL35AP26, RPL35AP3, RPL35AP31, RPL35AP32, RPL35AP33, RPL35AP35, RPL35P1, RPL35P3, RPL35P4, RPL35P5, RPL36A-HNRNPH2, RPL36AP10, RPL36AP13, RPL36AP26, RPL36AP39, RPL36AP40, RPL36AP45, RPL36AP51, RPL37AP1, RPL37P15, RPL37P23, RPL37P6, RPL39P5, RPL3P1, RPL3P10,
RPL3P11, RPL3P12, RPL3P2, RPL3P3, RPL3P5, RPL3P6, RPL3P7, RPL3P8, RPL3P9, RPL4P1, RPL4P2, RPL4P3, RPL4P4, RPL4P5, RPL4P6, RPL5P1, RPL5P10, RPL5P11, RPL5P12, RPL5P14, RPL5P15, RPL5P17, RPL5P18, RPL5P20, RPL5P22,
RPL5P23, RPL5P24, RPL5P25, RPL5P26, RPL5P27, RPL5P28, RPL5P29, RPL5P3, RPL5P30, RPL5P31, RPL5P32, RPL5P33, RPL5P34, RPL5P35, RPL5P4, RPL5P5, RPL5P6, RPL5P7, RPL5P8, RPL5P9, RPL6P2, RPL6P21, RPL6P25, RPL6P27, RPL6P29,
RPL6P30, RPL6P7, RPL6P8, RPL7AP11, RPL7AP14, RPL7AP23, RPL7AP25, RPL7AP26, RPL7AP30, RPL7AP31, RPL7AP33, RPL7AP34, RPL7AP38, RPL7AP4, RPL7AP56, RPL7AP57, RPL7AP58, RPL7AP6, RPL7AP60, RPL7AP66, RPL7AP7, RPL7AP71, RPL7AP8, RPL7L1P1, RPL7P1,
RPL7P10, RPL7P11, RPL7P12, RPL7P13, RPL7P15, RPL7P16, RPL7P17, RPL7P18, RPL7P19, RPL7P2, RPL7P20, RPL7P23, RPL7P24, RPL7P26, RPL7P27, RPL7P31, RPL7P32, RPL7P33, RPL7P36, RPL7P37, RPL7P38, RPL7P43, RPL7P44, RPL7P45, RPL7P47,
RPL7P48, RPL7P5, RPL7P50, RPL7P51, RPL7P52, RPL7P53, RPL7P54, RPL7P56, RPL7P57, RPL7P58, RPL7P59, RPL7P6, RPL7P60, RPL7P61, RPL7P7, RPL7P8, RPL7P9, RPL8P2, RPL9P18, RPL9P2, RPL9P25, RPL9P28, RPL9P3, RPL9P31, RPL9P32,
RPL9P5, RPL9P7, RPLP0P11, RPLP0P6, RPLP0P7, RPLP2P1, RPS10P14, RPS10P16, RPS10P2, RPS10P27, RPS10P28, RPS10P3, RPS10P5, RPS11P5, RPS11P7, RPS12P21, RPS12P23, RPS12P24, RPS12P26, RPS12P28, RPS12P5, RPS13P2, RPS15AP1, RPS15AP11, RPS15AP18,
RPS15AP24, RPS15AP27, RPS15AP32, RPS15AP38, RPS15AP40, RPS15AP5, RPS15P5, RPS15P9, RPS16P8, RPS17P1, RPS17P13, RPS17P14, RPS17P2, RPS17P5, RPS17P8, RPS18, RPS18P12, RPS18P13, RPS18P6, RPS18P9, RPS19P1, RPS19P3, RPS20, RPS20P1, RPS20P10,
RPS20P14, RPS20P2, RPS20P24, RPS20P32, RPS20P35, RPS20P5, RPS23P1, RPS23P2, RPS23P6, RPS23P7, RPS23P9, RPS24P1, RPS24P13, RPS24P18, RPS24P6, RPS24P7, RPS24P8, RPS26, RPS26P13, RPS26P2, RPS26P28, RPS26P3, RPS26P31, RPS26P34, RPS26P35,
RPS26P54, RPS26P55, RPS26P56, RPS26P6, RPS27AP1, RPS27AP2, RPS27AP3, RPS27P14, RPS27P15, RPS27P20, RPS27P25, RPS28, RPS29, RPS2P1, RPS2P2, RPS2P24, RPS2P28, RPS2P32, RPS2P35, RPS2P39, RPS2P4, RPS2P44, RPS2P46, RPS2P48, RPS2P52,
RPS2P55, RPS2P6, RPS2P7, RPS3A, RPS3AP12, RPS3AP14, RPS3AP22, RPS3AP24, RPS3AP25, RPS3AP26, RPS3AP29, RPS3AP32, RPS3AP39, RPS3AP4, RPS3AP40, RPS3AP41, RPS3AP43, RPS3AP44, RPS3AP47, RPS3AP49, RPS3AP5, RPS3AP50, RPS3AP53, RPS3AP54, RPS3AP6,
RPS3AP9, RPS3P6, RPS3P7, RPS4XP1, RPS4XP11, RPS4XP13, RPS4XP14, RPS4XP15, RPS4XP16, RPS4XP17, RPS4XP19, RPS4XP2, RPS4XP20, RPS4XP21, RPS4XP22, RPS4XP4, RPS4XP6, RPS4XP7, RPS4XP8, RPS4XP9, RPS4Y1, RPS4Y2, RPS5P3, RPS6, RPS6P16,
RPS6P2, RPS6P21, RPS6P22, RPS6P25, RPS7P1, RPS7P10, RPS7P11, RPS7P12, RPS7P13, RPS7P14, RPS7P15, RPS7P3, RPS7P4, RPS7P5, RPS7P6, RPS7P7, RPS7P8, RPS7P9, RPS8P10, RPS8P3, RPS9, RPSA, RPSA2, RPSAP1, RPSAP10,
RPSAP11, RPSAP12, RPSAP14, RPSAP15, RPSAP16, RPSAP17, RPSAP18, RPSAP19, RPSAP2, RPSAP21, RPSAP23, RPSAP24, RPSAP25, RPSAP27, RPSAP28, RPSAP29, RPSAP3, RPSAP31, RPSAP32, RPSAP36, RPSAP37, RPSAP38, RPSAP39, RPSAP4, RPSAP40,
RPSAP42, RPSAP43, RPSAP44, RPSAP45, RPSAP46, RPSAP47, RPSAP49, RPSAP5, RPSAP50, RPSAP51, RPSAP53, RPSAP54, RPSAP55, RPSAP57, RPSAP59, RPSAP6, RPSAP60, RPSAP61, RPSAP63, RPSAP66, RPSAP67, RPSAP69, RPSAP7, RPSAP73, RPSAP74,
RPSAP75, RPSAP76, RPSAP8, RPSAP9, RRAGD, RSL24D1P11, RSL24D1P9, RSPH1, RSPH10B2, RSPH4A, RSPH6A, RSPO3, RSU1P1, RTN3P1, RTP2, RUBCN, RUNX3, S100Z, S1PR2, SAMD7, SAMSN1, SAP18P2, SAP25, SASH3, SATB1,
SAXO4, SCAF11, SCDP1, SCIMP, SCML4, SCN4A, SCRT1, SDAD1P1, SDHDP6, SEL1L3, SELENOT, SELPLG, SEMA3G, SEMA4A, SEPTIN1, SEPTIN7P8, SERPINA9, SERPINB9, SERPINE3, SERPINI1, SESN3, SETDB2, SETP15, SETP2, SETP3,
SETP4, SETP9, SGCA, SGPP1, SH2B2, SH2D3C, SH2D4B, SH3KBP1, SHISAL2A, SIGLEC10, SIGLEC16, SIGLEC5, SINHCAFP1, SINHCAFP2, SIT1, SKAP2, SLA, SLAIN1, SLAMF1, SLAMF6, SLAMF7, SLC10A2, SLC15A2, SLC15A3, SLC1A1,
SLC23A1, SLC25A27, SLC25A38P1, SLC25A47P1, SLC25A52, SLC25A5P1, SLC25A5P2, SLC25A5P3, SLC25A5P6, SLC25A5P7, SLC25A6P2, SLC2A3P1, SLC2A5, SLC30A3, SLC34A1, SLC43A2, SLC46A3, SLC5A10, SLC6A13, SLC6A16, SLC6A5, SLC7A7, SMDT1, SMIM20, SMIM35,
SMURF2P1, SNAI3, SNAPC5P1, SNRPEP2, SNRPEP3, SNRPEP6, SNRPFP1, SNRPGP2, SNX10, SNX18P27, SNX19P2, SNX19P3, SNX22, SNX25, SNX29, SNX29P1, SNX29P2, SOAT2, SOCS1, SOD1P1, SORL1, SOWAHD, SOX30, SP140, SPATA12,
SPATA45, SPATC1, SPCS2P4, SPDYE12, SPDYE17, SPECC1L-ADORA2A, SPI1, SPIB, SPNS3, SPX, SRP68P1, SRP68P2, SRP68P3, SSH2, ST13P13, ST13P15, ST13P18, ST13P2, ST13P20, ST13P3, ST13P4, ST13P5, ST14, ST6GAL1, ST8SIA4,
ST8SIA5, STAC3, STAP1, STARD5, STAT6, STK10, STK17A, STK17B, STK24P1, STK4, STPG3, STRBP, SUCLA2P1, SUMO1P2, SUMO1P3, SUPT16HP1, SUPT20HL1, SUSD3, SWAP70, SYK, SYNDIG1L, SYNE1, SYNRG, SYT11, TAF4B,
TAF7, TAGAP, TAOK3, TARDBPP2, TAS1R3, TAS2R14, TBC1D1, TBC1D10C, TBC1D3C, TBC1D3D, TBC1D3F, TCEA1, TCEA1P1, TCEA1P2, TCL1A, TCL1B, TCP10L, TCP11L2, TCP1P1, TDRD6, TEC, TEKT5, TESK2, TESPA1, TEX12,
TEX21P, TEX22, TEX29, TFEB, TFEC, TG, THAP12P2, THAP12P3, THAP8, THSD7B, THY1, TIFA, TIGIT, TINCR, TIPE2, TLL1, TLR1, TLR10, TLR4, TLR6, TLR7, TLR9, TMA16P1, TMA16P2, TMBIM7P,
TMC8, TMED8, TMEM131L, TMEM156, TMEM202, TMEM255A, TMEM255B, TMEM38A, TMEM63C, TMIGD3, TMPRSS15, TMSB15B, TMSB4XP4, TMSB4Y, TMT1A, TMT1AP1, TNF, TNFAIP8, TNFRSF13C, TNFRSF17, TNFSF8, TNFSF9, TNKS, TNNC1, TNNT3,
TOX, TOX4P1, TP53INP1, TPI1P1, TPI1P4, TPMTP1, TPT1, TPT1P1, TPT1P10, TPT1P11, TPT1P12, TPT1P14, TPT1P2, TPT1P3, TPT1P4, TPT1P5, TPT1P6, TPT1P7, TPT1P8, TPT1P9, TPTE2, TRAC, TRAF1, TRAF3IP3, TRAV36DV7,
TRDC, TREML2, TRGV5, TRIM22, TRIM34, TRIM38, TRIM55, TRIM60P18, TRIM61, TRIM75, TRIM9, TRPC6, TSPAN13, TSPAN18, TSPAN33, TSPOAP1, TSSK1A, TTC21A, TTC24, TTC9, TTLL8, TUBA4B, TUBA8, TXK, TXLNB,
TXLNGY, TXNDC16, UBBP1, UBBP2, UBE2CP2, UBE2H, UBE2HP1, UBE2J1, UBE2L5, UBE2NL, UBXN7, UCP2, UCP3, UGT1A12P, UMODL1, UNC79, UNC93B5, UPF3AP2, UQCRHL, URGCP-MRPS24, USP2, USP32P1, USP32P3, USP34, USP9Y,
UTY, VAMP1, VAV1, VCPIP1, VCX, VGLL4, VHLL, VILL, VN1R42P, VN1R80P, VN2R17P, VNN2, VPREB3, WARS1P1, WAS, WASH4P, WBP2NL, WDFY4, WDR45BP1, WDR87, WEE2, WIPF1, WNT10A, WNT8A, XKR6,
XPOTP1, XRCC6P2, XRCC6P5, XYLT1, YAF2, YBX1P10, YBX1P6, YES1P1, YIPF7, YWHABP2, YWHAZP4, YWHAZP6, ZBTB44, ZC2HC1B, ZC3H11B, ZC3H12D, ZCCHC10, ZFAND4, ZFY, ZMAT1, ZNF107, ZNF137P, ZNF157, ZNF177, ZNF296,
ZNF415, ZNF439, ZNF547, ZNF581, ZNF630, ZNF671, ZNF723, ZNF725P, ZNF730, ZNF736, ZNF737, ZNF763, ZNF804A, ZNF816-ZNF321P, ZNF826P, ZNF831, ZNF90, ZPBP, ZPBP2, ZPR1P1
